Disease: Brain Hypoxia
Species: Mus musculus
Database: Rat Genome Database disease ontology annotations
Description: A reduction in brain oxygen supply due to ANOXEMIA (a reduced amount of oxygen being carried in the blood by HEMOGLOBIN), or to a restriction of the blood supply to the brain, or both. Severe hypoxia is referred to as anoxia, and is a relatively common cause of injury to the central nervous system. Prolonged brain anoxia may lead to BRAIN DEATH or a PERSISTENT VEGETATIVE STATE. Histologically, this condition is characterized by neuronal loss which is most prominent in the HIPPOCAMPUS; GLOBUS PALLIDUS; CEREBELLUM; and inferior olives.
Identifier: DOID:9004756
Synonyms: Anoxic Brain Damage; Anoxic Encephalopathies; Anoxic Encephalopathy; Brain Anoxia; Cerebral Anoxia; Cerebral Hypoxia
Parent terms: is a brain disease
Child terms with annotated genes: Chronic Intermittent Hypoxia (32); Brain Hypoxia-Ischemia (105)
Evidence codes: IEP expression pattern; ISO sequence orthology

Genes annotated directly (12):
- Epor (erythropoietin receptor): ISO PMID:21116766 | treatment, ISO PMID:24344874
- Gjd2 (gap junction protein, delta 2): ISO PMID:20034754
- Gjb6 (gap junction protein, beta 6): ISO PMID:20034754
- Ireb2 (iron responsive element binding protein 2): ISO PMID:22159112
- Itpr1 (inositol 1,4,5-trisphosphate receptor 1): IEP PMID:17285299; ISO from CTD PMID:17285299
- Nos3 (nitric oxide synthase 3, endothelial cell): ISO PMID:14980808
- Pam (peptidylglycine alpha-amidating monooxygenase): ISO PMID:18818385
- Adam15 (ADAM metallopeptidase domain 15): ISO PMID:22230263
- Adam17 (a disintegrin and metallopeptidase domain 17): ISO PMID:22230263
- Epo (erythropoietin): treatment, ISO PMID:21116766; ISO PMID:24344874
- Itpr2 (inositol 1,4,5-triphosphate receptor 2): IEP PMID:17285299; ISO from CTD PMID:17285299
- Ep300 (E1A binding protein p300): ISO PMID:19103185

Further genes annotated to more specific terms (125):
- Ace (angiotensin I converting enzyme)
- Acvr2b (activin receptor IIB)
- Ada (adenosine deaminase)
- Adk (adenosine kinase)
- Adnp (activity-dependent neuroprotective protein)
- Adora1 (adenosine A1 receptor)
- Agt (angiotensinogen)
- Agtr1a (angiotensin II receptor, type 1a)
- Agtr2 (angiotensin II receptor, type 2)
- Ahr (aryl-hydrocarbon receptor)
- Aif1 (allograft inflammatory factor 1)
- Aifm1 (apoptosis-inducing factor, mitochondrion-associated 1)
- Arnt (aryl hydrocarbon receptor nuclear translocator)
- Bax (BCL2-associated X protein)
- Bcan (brevican)
- Bcl2 (B cell leukemia/lymphoma 2)
- Bcl2l1 (BCL2-like 1)
- Becn1 (beclin 1, autophagy related)
- Bmal1 (basic helix-loop-helix ARNT like 1)
- Bmp4 (bone morphogenetic protein 4)
- Bnip3 (BCL2/adenovirus E1B interacting protein 3)
- Casp1 (caspase 1)
- Casp12 (caspase 12)
- Casp3 (caspase 3)
- Casp8 (caspase 8)
- Casp9 (caspase 9)
- Cast (calpastatin)
- Cat (catalase)
- Ccl2 (C-C motif chemokine ligand 2)
- Ccr2 (C-C motif chemokine receptor 2)
- Ccr5 (C-C motif chemokine receptor 5)
- Cdk5r1 (cyclin dependent kinase 5, regulatory subunit 1)
- Clock (clock circadian regulator)
- Cnp (2',3'-cyclic nucleotide 3' phosphodiesterase)
- Crp (C-reactive protein, pentraxin-related)
- Cs (citrate synthase)
- Csf1r (colony stimulating factor 1 receptor)
- Cxcr3 (C-X-C motif chemokine receptor 3)
- Cyp1a1 (cytochrome P450, family 1, subfamily a, polypeptide 1)
- Daxx (Fas death domain-associated protein)
- Dnmt3a (DNA methyltransferase 3A)
- Egr1 (early growth response 1)
- Eif2s1 (eukaryotic translation initiation factor 2, subunit 1 alpha)
- Epas1 (endothelial PAS domain protein 1)
- Epha4 (Eph receptor A4)
- Ero1a (endoplasmic reticulum oxidoreductase 1 alpha)
- Fadd (Fas associated via death domain)
- Fas (Fas cell surface death receptor)
- Fn1 (fibronectin 1)
- Fos (Fos proto-oncogene, AP-1 transcription factor subunit)
- Foxo3 (forkhead box O3)
- Fst (follistatin)
- Ghr (growth hormone receptor)
- Grin1 (glutamate receptor, ionotropic, NMDA1 (zeta 1))
- Grin2a (glutamate receptor, ionotropic, NMDA2A (epsilon 1))
- Grin2b (glutamate receptor, ionotropic, NMDA2B (epsilon 2))
- Gsn (gelsolin)
- Hcn1 (hyperpolarization activated cyclic nucleotide gated potassium channel 1)
- Hdac3 (histone deacetylase 3)
- Hif1a (hypoxia inducible factor 1, alpha subunit)
- Hif3a (hypoxia inducible factor 3, alpha subunit)
- Hk1 (hexokinase 1)
- Hk2 (hexokinase 2)
- Hmox1 (heme oxygenase 1)
- Hsp90aa1 (heat shock protein 90, alpha (cytosolic), class A member 1)
- Hspa1a (heat shock protein family A (Hsp70) member 1A)
- Hspa1b (heat shock protein family A (Hsp70) member 1B)
- Hspa5 (heat shock protein family A (Hsp70) member 5)
- Icam1 (intercellular adhesion molecule 1)
- Igf1 (insulin-like growth factor 1)
- Igf2 (insulin-like growth factor 2)
- Igfbp3 (insulin-like growth factor binding protein 3)
- Il1b (interleukin 1 beta)
- Il6 (interleukin 6)
- Inhba (inhibin beta-A)
- Ins2 (insulin II)
- Irak1 (interleukin-1 receptor-associated kinase 1)
- Irak4 (interleukin-1 receptor-associated kinase 4)
- Kdr (kinase insert domain protein receptor)
- Lpl (lipoprotein lipase)
- Map1lc3a (microtubule-associated protein 1 light chain 3 alpha)
- Map2 (microtubule-associated protein 2)
- Map3k5 (mitogen-activated protein kinase kinase kinase 5)
- Map3k7 (mitogen-activated protein kinase kinase kinase 7)
- Mapt (microtubule-associated protein tau)
- Mbd2 (methyl-CpG binding domain protein 2)
- Mbp (myelin basic protein)
- Mir140 (microRNA 140)
- Mir17 (microRNA 17)
- Mir210 (microRNA 210)
- Mmp3 (matrix metallopeptidase 3)
- Mpo (myeloperoxidase)
- Naglu (alpha-N-acetylglucosaminidase (Sanfilippo disease IIIB))
- Nos2 (nitric oxide synthase 2, inducible)
- Nrf1 (nuclear respiratory factor 1)
- Ntrk1 (neurotrophic tyrosine kinase, receptor, type 1)
- Pck1 (phosphoenolpyruvate carboxykinase 1, cytosolic)
- Pdgfb (platelet derived growth factor subunit B)
- Plat (plasminogen activator, tissue)
- Plau (plasminogen activator, urokinase)
- Pnpo (pyridoxine 5'-phosphate oxidase)
- Ppp1r1b (protein phosphatase 1, regulatory inhibitor subunit 1B)
- Prkdc (protein kinase, DNA activated, catalytic polypeptide)
- Ptpn5 (protein tyrosine phosphatase, non-receptor type 5)
- Ptprz1 (protein tyrosine phosphatase receptor type Z, polypeptide 1)
- Rela (Rela proto-oncogene, NFKB subunit)
- Ren1 (renin 1 structural)
- Rnf146 (ring finger protein 146)
- Robo1 (roundabout guidance receptor 1)
- S100b (S100 protein, beta polypeptide, neural)
- Serpine1 (serine (or cysteine) peptidase inhibitor, clade E, member 1)
- Slc9a1 (solute carrier family 9 (sodium/hydrogen exchanger), member 1)
- Slit2 (slit guidance ligand 2)
- Spi1 (Spi-1 proto-oncogene)
- Srgap1 (SLIT-ROBO Rho GTPase activating protein 1)
- Tfam (transcription factor A, mitochondrial)
- Tlr2 (toll-like receptor 2)
- Tlr4 (toll-like receptor 4)
- Tnf (tumor necrosis factor)
- Trf (transferrin)
- Trpc6 (transient receptor potential cation channel, subfamily C, member 6)
- Vcam1 (vascular cell adhesion molecule 1)
- Vegfa (vascular endothelial growth factor A)
- Vim (vimentin)
- Zeb2 (zinc finger E-box binding homeobox 2)
